Organism: Rattus norvegicus
Source: Rat Genome Database disease ontology annotations
Evidence codes: ISO sequence orthology

Genes annotated directly (3):
- Ergic2 (ERGIC and golgi 2): ISO from ClinVar PMID:25741868
- Lmna (lamin A/C): ISO from ClinVar PMID:10939567
- Sec23a (SEC23 A, COPII component): ISO from OMIM; ISO from ClinVar PMID:17576681; ISO from CTD PMID:17981132

Disease: craniolenticulosutural dysplasia
A syndrome in neonates that is characterized by facial dysmorphism, late-closing fontanels, cataract, and skeletal defects. It has material basis in the mutation of the SEC23A gene on the 14th chromosome, with the underproduction in the collagen secreting pathway and distension of endoplasmic reticulum leading to bone defects.
Identifier: DOID:0070307
Synonyms: Boyadjiev-Jabs syndrome; CLSD; cranio-lenticulo-sutural dysplasia, CLSD
Parent terms: is a autosomal recessive disease; is a bone development disease; is a syndrome; is a Craniofacial Abnormalities
